# STICTIC ACID

Organism: Homo sapiens
Source: DGIdb

Targets (18):
- POLB (DNA polymerase beta): DTC
- MAPT (microtubule associated protein tau): DTC
- SUMO1 (small ubiquitin like modifier 1): DTC
- APEX1 (apurinic/apyrimidinic endodeoxyribonuclease 1): DTC
- POLK (DNA polymerase kappa): DTC
- CASP7 (caspase 7): DTC
- CASP6 (caspase 6): DTC
- POLH (DNA polymerase eta): DTC
- CYP3A4 (cytochrome P450 family 3 subfamily A member 4): DTC
- RECQL (RecQ like helicase): DTC
- HPGD (15-hydroxyprostaglandin dehydrogenase): DTC
- POLI (DNA polymerase iota): DTC
- KDM4A (lysine demethylase 4A): DTC
- USP1 (ubiquitin specific peptidase 1): DTC
- WRN (WRN RecQ like helicase): DTC
- BAZ2B (bromodomain adjacent to zinc finger domain 2B): DTC
- VDR (vitamin D receptor): DTC
- FEN1 (flap structure-specific endonuclease 1): DTC
